Organism: Macaca mulatta
Source: Gene Ontology annotations
Aspect: molecular function
Further genes annotated only to more specific terms: 528
Evidence codes: IBA biological aspect of ancestor; IEA electronic annotation; ISS sequence or structural similarity

Genes annotated directly (4):
- FIS1 (fission, mitochondrial 1): enables, IBA
- BIN3 (bridging integrator 3): contributes to, IBA
- SCARB1 (scavenger receptor class B member 1): enables, IBA
- BAX (BCL2 associated X, apoptosis regulator): enables, ISS

Genes annotated directly: enables, IEA (98):
A0A5F8AAQ7, ACBD6, ACOT11, ACOT12, ANXA6, APOA1, APOA2, APOA4, APOA5, APOD, APOE, APOH, BAD, BLNK, BPI, BPIFA1, BPIFA2, BPIFA3, BPIFA4, BPIFB1, BPIFB2, BPIFB3, BPIFB4, BPIFB6, BPIFC,
CASP4, CD36, CERT1, CETP, CRABP1, CRABP2, DGKA, DGKB, DGKG, DLC1, ESYT1, ESYT2, ESYT3, F6W7U4, FABP1, FABP12, FABP2, FABP3, FABP4, FABP5, FABP6, FABP7, FABP9, FER, FYB1,
GLTP, LBP, LOC106995978, LTC4S, MTTP, MVB12A, MVB12B, OSBP, OSBP2, OSBPL10, OSBPL11, OSBPL1A, OSBPL2, OSBPL3, OSBPL5, OSBPL6, OSBPL7, OSBPL8, OSBPL9, PACSIN3, PCTP, PDZD8, PEX3, PLTP, PMP2,
PPARA, PPARD, PRLR, RBP1, RBP2, RBP5, SNF8, SPART, SPHK1, STAR, STARD10, STARD13, STARD3, STARD3NL, STARD4, STARD5, STARD6, STARD7, STARD8, STARD9, SYT1, TREM2, TWNK

Genes annotated directly: enables, IBA; IEA (7):
- UNC119B
- A0A1D5QLV4
- A0A1D5RA07
- APOL6 (apolipoprotein L6)
- A0A5F8AN44
- APOLD1 (apolipoprotein L domain containing 1)
- UNC119

Genes annotated directly: enables, IEA; IBA (4):
APOL4, TEX2, APOL2, COQ9

GO term: lipid binding
Binding to a lipid.
Identifier: GO:0008289
Parent terms: is a binding
Child terms with annotated genes: lipopolysaccharide binding (31); steroid binding (78); fatty acid binding (36); phospholipid binding (355); triglyceride binding (3); isoprenoid binding (22); diacylglycerol binding (70); lipid antigen binding (6); sphingolipid binding (17); glycolipid binding (17); lipopeptide binding (10); fatty acid derivative binding (18)
